protein dephosphorylation (GO:0006470)
Danio rerio, FishEnrichr library GO Biological Process GeneRIF

Set type: genes linked to the term through PubMed papers that mention both

Genes (16):
ppfia1, ppp1r12a, ptpn9a, hipk2, mapk3, ppp1cb, camk1db, tbk1, larp7, cdk9, mapk1, kif7, stat6, ptpa, camk1da, stat3
